phosphatidylcholine binding (GO:0031210)
Mus musculus, miEAA, GO Annotations indirect mature

microRNAs (86):
mmu-miR-103-3p, mmu-miR-1192, mmu-miR-1194, mmu-miR-1195, mmu-miR-1199-5p, mmu-miR-128-3p, mmu-miR-137-3p, mmu-miR-141-3p, mmu-miR-144-3p, mmu-miR-149-5p, mmu-miR-150-5p, mmu-miR-15a-5p, mmu-miR-17-5p, mmu-miR-181a-5p, mmu-miR-1903, mmu-miR-1928, mmu-miR-1931, mmu-miR-1942, mmu-miR-19b-3p, mmu-miR-1b-5p, mmu-miR-200a-3p, mmu-miR-203-3p, mmu-miR-204-5p, mmu-miR-211-5p, mmu-miR-221-3p,
mmu-miR-222-3p, mmu-miR-223-3p, mmu-miR-24-3p, mmu-miR-26a-5p, mmu-miR-290a-5p, mmu-miR-292a-5p, mmu-miR-297a-5p, mmu-miR-297b-3p, mmu-miR-298-5p, mmu-miR-299a-3p, mmu-miR-301b-3p, mmu-miR-3064-3p, mmu-miR-3065-5p, mmu-miR-3076-5p, mmu-miR-3087-3p, mmu-miR-3089-5p, mmu-miR-3098-5p, mmu-miR-30e-5p, mmu-miR-324-3p, mmu-miR-33-3p, mmu-miR-33-5p, mmu-miR-340-5p, mmu-miR-343, mmu-miR-3473c, mmu-miR-34b-5p,
mmu-miR-363-5p, mmu-miR-376c-3p, mmu-miR-425-5p, mmu-miR-466a-3p, mmu-miR-466b-3p, mmu-miR-466c-3p, mmu-miR-466d-3p, mmu-miR-466e-3p, mmu-miR-466f-3p, mmu-miR-466m-3p, mmu-miR-466o-3p, mmu-miR-466p-3p, mmu-miR-467f, mmu-miR-467g, mmu-miR-491-5p, mmu-miR-495-3p, mmu-miR-509-5p, mmu-miR-5098, mmu-miR-5127, mmu-miR-5129-5p, mmu-miR-541-5p, mmu-miR-665-3p, mmu-miR-669f-3p, mmu-miR-671-5p, mmu-miR-693-5p,
mmu-miR-703, mmu-miR-706, mmu-miR-709, mmu-miR-712-5p, mmu-miR-741-3p, mmu-miR-742-3p, mmu-miR-758-3p, mmu-miR-770-3p, mmu-miR-876-5p, mmu-miR-880-3p, mmu-miR-9-5p
